GO term: base-excision repair, gap-filling
Species: Gallus gallus
Database: Gene Ontology annotations
Description: Repair of the damaged strand by the combined action of an apurinic endouclease that degrades a few bases on the damaged strand and a polymerase that synthesizes a 'patch' in the 5' to 3' direction, using the undamaged strand as a template.
Identifier: GO:0006287
Parent terms: is a DNA metabolic process; part of base-excision repair
Aspect: biological process
Evidence codes: IBA biological aspect of ancestor; IEA electronic annotation

Genes annotated directly (3):
- POLD1 (DNA polymerase delta 1, catalytic subunit): involved in, IEA
- POLE (DNA polymerase epsilon, catalytic subunit): involved in, IBA; IEA
- POLL (DNA polymerase lambda): involved in, IEA
